# Synthesis And Processing Of GAG, GAGPOL Polyproteins

Organism: Homo sapiens
Source: Harmonizome dataset Reactome Pathways 2024
Set type: pathway
Association: protein-pathway associations from curated pathways
Measurement: association by literature curation

Genes (14):
VPS37A UBB UBC VPS37C VPS37D UBAP1 VPS28 RPS27A UBA52 TSG101 VPS37B NMT2 MVB12B MVB12A

Link: https://reactome.org/PathwayBrowser/#/R-HSA-174495
